PMC4504419-13229 2015 34 MOESM2 ESM.xlsx-Sheet1-Additional File 2 - Genes With At Least Two Rare MAF 0 01 Damaging SNVs MAF
Homo sapiens, Enrichr library Rummagene transcription factors

Study: PMC4504419
Set type: gene sets mined from supplementary tables of open-access papers
Resource: https://rummagene.com/

Genes (43):
- SLCO5A1 (solute carrier organic anion transporter family member 5A1)
- MAGEB16 (MAGE family member B16)
- CAD (carbamoyl-phosphate synthetase 2, aspartate transcarbamylase, and dihydroorotase)
- ADAMTSL1 (ADAMTS like 1)
- MYLK (myosin light chain kinase)
- IL1RAPL2 (interleukin 1 receptor accessory protein like 2)
- FREM1 (FRAS1 related extracellular matrix 1)
- TNS1 (tensin 1)
- TMEM132D (transmembrane protein 132D)
- GRM3 (glutamate metabotropic receptor 3)
- SYNE1 (spectrin repeat containing nuclear envelope protein 1)
- MYH15 (myosin heavy chain 15)
- ETV3L (ETS variant transcription factor 3 like)
- DMD (dystrophin)
- GRIK4 (glutamate ionotropic receptor kainate type subunit 4)
- CACNA1I (calcium voltage-gated channel subunit alpha1 I)
- TBL1Y (transducin beta like 1 Y-linked)
- DNAH11 (dynein axonemal heavy chain 11)
- TBL1X (transducin beta like 1 X-linked)
- KCNH7 (potassium voltage-gated channel subfamily H member 7)
- CYLC1 (cylicin 1)
- VWA8 (von Willebrand factor A domain containing 8)
- FGF13 (fibroblast growth factor 13)
- SLC35A2 (solute carrier family 35 member A2)
- TENT5D (terminal nucleotidyltransferase 5D)
- CCSER1 (coiled-coil serine rich protein 1)
- ADARB2 (adenosine deaminase RNA specific B2 (inactive))
- TOX2 (TOX high mobility group box family member 2)
- RAD51D (RAD51 paralog D)
- LGR5 (leucine rich repeat containing G protein-coupled receptor 5)
- PIM2 (Pim-2 proto-oncogene, serine/threonine kinase)
- PIK3C2B (phosphatidylinositol-4-phosphate 3-kinase catalytic subunit type 2 beta)
- PQBP1 (polyglutamine binding protein 1)
- PUM2 (pumilio RNA binding family member 2)
- MAMLD1 (mastermind like domain containing 1)
- HDAC8 (histone deacetylase 8)
- TMEM132C (transmembrane protein 132C)
- SEMA6A (semaphorin 6A)
- KCND1 (potassium voltage-gated channel subfamily D member 1)
- SAFB (scaffold attachment factor B)
- SPATA6L (spermatogenesis associated 6 like)
- NRK (Nik related kinase)
- CRISPLD2 (cysteine rich secretory protein LCCL domain containing 2)
